# voltage-gated potassium channel activity

Organism: Gallus gallus
Source: Gene Ontology annotations
Aspect: molecular function
Evidence codes: IBA biological aspect of ancestor; IDA direct assay; IEA electronic annotation

Enables the transmembrane transfer of a potassium ion by a voltage-gated channel. A voltage-gated channel is a channel whose open state is dependent on the voltage across the membrane in which it is embedded.

Genes annotated directly (5):
- LRRC26 (leucine rich repeat containing 26): enables, IBA
- LRRC52 (leucine rich repeat containing 52): enables, IBA; IEA
- LRRC55 (leucine rich repeat containing 55): enables, IBA; IEA
- KCNMA1 (potassium calcium-activated channel subfamily M alpha 1): enables, IDA PMID:9178544; IDA PMID:9390519; IDA PMID:9880252; IEA
- KCNE1 (potassium voltage-gated channel subfamily E regulatory subunit 1): contributes to, IEA | enables, IEA

Genes annotated directly: enables, IEA (43):
- KCNE2 (potassium voltage-gated channel subfamily E regulatory subunit 2)
- A0A8V0ZVR1
- CNGA2 (cyclic nucleotide gated channel subunit alpha 2)
- KCNE3 (potassium voltage-gated channel subfamily E regulatory subunit 3)
- KCNC4 (potassium voltage-gated channel, Shaw-related subfamily, member 4)
- KCNS1 (potassium voltage-gated channel modifier subfamily S member 1)
- KCNAB2 (potassium voltage-gated channel subfamily A regulatory beta subunit 2)
- KCNS3 (potassium voltage-gated channel modifier subfamily S member 3)
- SNAP25 (synaptosome associated protein 25)
- KCNG1 (potassium voltage-gated channel modifier subfamily G member 1)
- KCNB1 (potassium voltage-gated channel subfamily B member 1)
- KCNH2 (potassium voltage-gated channel subfamily H member 2)
- KCNS2 (potassium voltage-gated channel modifier subfamily S member 2)
- A0A8V0YJ84
- KCNA6 (potassium voltage-gated channel subfamily A member 6)
- KCNE5 (potassium voltage-gated channel subfamily E regulatory subunit 5)
- TMEM43 (transmembrane protein 43)
- KCNG3 (potassium voltage-gated channel modifier subfamily G member 3)
- KCNJ11 (potassium inwardly rectifying channel subfamily J member 11)
- KCNV1 (potassium voltage-gated channel modifier subfamily V member 1)
- KCNH7 (potassium voltage-gated channel subfamily H member 7)
- KCNC1 (potassium voltage-gated channel subfamily C member 1)
- KCNC2 (potassium voltage-gated channel subfamily C member 2)
- KCNK9 (potassium two pore domain channel subfamily K member 9)
- KCND3 (potassium voltage-gated channel subfamily D member 3)
- KCNA3 (potassium voltage-gated channel subfamily A member 3)
- KCNH6 (potassium voltage-gated channel subfamily H member 6)
- KCNA4 (potassium voltage-gated channel subfamily A member 4)
- KCNF1 (potassium voltage-gated channel modifier subfamily F member 1)
- KCNA2 (potassium voltage-gated channel subfamily A member 2)
- KCNG4 (potassium voltage-gated channel modifier subfamily G member 4)
- KCNAB1 (potassium voltage-gated channel subfamily A member regulatory beta subunit 1)
- KCNV2 (potassium voltage-gated channel modifier subfamily V member 2)
- KCND2 (potassium voltage-gated channel subfamily D member 2)
- KCNB2 (potassium voltage-gated channel subfamily B member 2)
- LOC107055327 (potassium voltage-gated channel subfamily V member 2-like)
- KCNE4 (potassium voltage-gated channel subfamily E regulatory subunit 4)
- KCNG2 (potassium voltage-gated channel modifier subfamily G member 2)
- KCNH1 (potassium voltage-gated channel subfamily H member 1)
- CNGA3 (cyclic nucleotide gated channel alpha 3)
- KCNA1 (potassium voltage-gated channel subfamily A member 1)
- A0A8V1A2M7
- KCNA10 (potassium voltage-gated channel subfamily A member 10)

Genes annotated directly: enables, IEA; IBA (11):
- HCN1 (hyperpolarization activated cyclic nucleotide gated potassium channel 1)
- HCN2 (hyperpolarization activated cyclic nucleotide gated potassium and sodium channel 2)
- HCN3 (hyperpolarization activated cyclic nucleotide gated potassium channel 3)
- HCN4 (hyperpolarization activated cyclic nucleotide gated potassium channel 4)
- KCNH5 (potassium voltage-gated channel subfamily H member 5)
- KCNH8 (potassium voltage-gated channel subfamily H member 8)
- KCNQ1 (potassium voltage-gated channel subfamily Q member 1)
- KCNQ2 (potassium voltage-gated channel subfamily Q member 2)
- KCNQ3 (potassium voltage-gated channel subfamily Q member 3)
- KCNQ4 (potassium voltage-gated channel subfamily Q member 4)
- KCNQ5 (potassium voltage-gated channel subfamily Q member 5)

Further genes annotated to more specific terms (30):
- A0A8V1A1B4
- KCNIP2 (potassium voltage-gated channel interacting protein 2)
- KCNJ1 (potassium inwardly rectifying channel subfamily J member 1)
- KCNJ12 (Potassium inwardly rectifying channel subfamily J member 12)
- KCNJ13 (Potassium inwardly rectifying channel subfamily J member 13)
- KCNJ15 (potassium inwardly rectifying channel subfamily J member 15)
- KCNJ16 (potassium inwardly rectifying channel subfamily J member 16)
- KCNJ2 (Potassium inwardly rectifying channel subfamily J member 2)
- KCNJ3 (Potassium inwardly rectifying channel subfamily J member 3)
- KCNJ4 (Potassium inwardly rectifying channel subfamily J member 4)
- KCNJ5 (Potassium inwardly rectifying channel subfamily J member 5)
- KCNJ6 (potassium inwardly rectifying channel subfamily J member 6)
- KCNJ8 (Potassium inwardly rectifying channel subfamily J member 8)
- KCNK10 (potassium two pore domain channel subfamily K member 10)
- KCNK12 (potassium two pore domain channel subfamily K member 12)
- KCNK13 (potassium two pore domain channel subfamily K member 13)
- KCNK16 (potassium two pore domain channel subfamily K member 16)
- KCNK17 (potassium two pore domain channel subfamily K member 17)
- KCNK18 (potassium two pore domain channel subfamily K member 18)
- KCNK2 (potassium two pore domain channel subfamily K member 2)
- KCNK3 (potassium two pore domain channel subfamily K member 3)
- KCNK4 (potassium channel, subfamily K, member 4)
- KCNK5 (potassium two pore domain channel subfamily K member 5)
- KCNK7 (potassium two pore domain channel subfamily K member 7)
- KCNN1 (potassium calcium-activated channel subfamily N member 1)
- KCNN3 (potassium calcium-activated channel subfamily N member 3)
- KCNT1 (potassium sodium-activated channel subfamily T member 1)
- KCNT2 (potassium sodium-activated channel subfamily T member 2)
- LOC428244 (G protein-activated inward rectifier potassium channel 4-like)
- LOC429785 (G protein-activated inward rectifier potassium channel 1-like)

Identifier: GO:0005249
Synonyms: voltage gated potassium channel activity; voltage-dependent potassium channel activity; voltage-gated potassium ion channel activity; voltage-sensitive potassium channel
Parent terms: is a potassium channel activity; is a voltage-gated monoatomic cation channel activity
Child terms with annotated genes: inward rectifier potassium channel activity (20); delayed rectifier potassium channel activity (18); open rectifier potassium channel activity (1); outward rectifier potassium channel activity (17); voltage-gated potassium channel activity involved in cardiac muscle cell action potential repolarization (11); voltage-gated potassium channel activity involved in SA node cell action potential depolarization (1)
